microRNA set: GGGAUAG
Species: Gallus gallus
Database: miEAA, miRBase Seed family mature

microRNAs (1):
- gga-miR-7459-3p
